Regulator (lncRNA or gene): KCNQ1OT1 (KCNQ1 opposite strand/antisense transcript 1)
Species: Homo sapiens
Database: LncTarD

Positively regulated targets (26):
- CXCL12 (C-X-C motif chemokine ligand 12): Pre-eclampsia, cell proliferation(-);cell migration(-);cell invasion(-); PMID 32854478
- GAB1 (GRB2 associated binding protein 1): Psoriasis, ceRNA(miR-183-3p), cell proliferation(+);cell migration(+); PMID 34476933
- SORBS2 (sorbin and SH3 domain containing 2): Kidney disease, ceRNA(miR-18b-5p), cell proliferation(+);apoptosis process(+);NF-kB signaling pathway(+); PMID 32905431
- EGFR (epidermal growth factor receptor): Diabetic retinopathy, sponge, cancer progression(+); PMID 30784065
- RAB14 (RAB14, member RAS oncogene family): Oral squamous cell carcinoma, ceRNA(miR-185-5p), tumorigenesis(+);cell migration(+);apoptosis process(-); PMID 31755091
- MYC (MYC proto-oncogene, bHLH transcription factor): Acute myeloid leukemia, ceRNA(miR-326), cell proliferation(+); Acute myeloid leukemia, ceRNA(miR-326), cell proliferation(+);cell differentiation(-);apoptosis process(-); PMID 32621182, 31390869
- EZR (ezrin): Tongue cancer, ceRNA(miR-211-5p), chemoresistance(+);cell proliferation(+);Ezrin/Fak/Src signaling pathway(-); PMID 29970910
- CCND2 (cyclin D2): Osteosarcoma, ceRNA(miR-4458), cell proliferation(+);cell migration(+); PMID 31392505
- CXCR4 (C-X-C motif chemokine receptor 4): Pre-eclampsia, cell proliferation(-);cell migration(-);cell invasion(-); PMID 32854478
- PDCD4 (programmed cell death 4): Cardiomyopathy, ceRNA(miR-181a-5p), apoptosis process(+); PMID 33907874
- CCNE2 (cyclin E2): Breast cancer, ceRNA(miR-145-5p), cell growth(+); Malignant glioma, ceRNA(miR-370), tumor-suppressive function(-); PMID 30157476, 28381990
- ITGAV (integrin subunit alpha V): Diabetic cataract, ceRNA(miR-26a-5p), TGF-beta/Smad3 signaling pathway(-);cell viability(+);cell migration(+);epithelial to mesenchymal transition(+); PMID 32950535
- LMX1A (LIM homeobox transcription factor 1 alpha): Gastric cancer, ceRNA(miR-9), cancer progression(-); Gastric cancer, ceRNA(miR-9), cancer progression(+);cell survival(+); PMID 31915311, 34781141
- TSPAN3 (tetraspanin 3): Acute myeloid leukemia, ceRNA(miR-193a-3p), cancer progression(+);chemoresistance(+); PMID 31837329
- MFAP2 (microfibril associated protein 2): Colon adenocarcinoma, ceRNA(miR-423-5p), apoptosis process(+);cell migration(-);cell proliferation(-); PMID 34704601
- SOX6 (SRY-box transcription factor 6): Kidney disease, ceRNA(miR-147a), cell proliferation(+);inflammatory response(+);oxidative stress(+); PMID 34911869
- HSP90AA1 (heat shock protein 90 alpha family class A member 1): Non-small cell lung cancer, ceRNA(miR-27b-3p), cell proliferation(+);cell migration(+);cell invasion(+); PMID 30471108
- BAX (BCL2 associated X, apoptosis regulator): Neuroblastoma, ceRNA(miR-296-5p), apoptosis process(-); PMID 31433907
- PPP1R1B (protein phosphatase 1 regulatory inhibitor subunit 1B): Colorectal cancer, ceRNA(miR-760), chemoresistance(+);cell proliferation(+);apoptosis process(-); PMID 30997746
- CBX3 (chromobox 3): Hepatocellular carcinoma, ceRNA(miR-29a-3p), cell proliferation(+);cell migration(+);apoptosis process(+); PMID 34008749
- HMGA2 (high mobility group AT-hook 2): Kidney disease, ceRNA(miR-18b), cell proliferation(+); PMID 32989627
- FOXO3 (forkhead box O3): Cerebral ischemic stroke, ceRNA(miR-200a), cell autophagy(+);cell viability(-); PMID 30945454
- YY1AP1 (YY1 associated protein 1): Malignant glioma, sponge, cell proliferation(+);cell invasion(+); PMID 33125099
- CTNNB1 (catenin beta 1): Ovarian cancer, cell proliferation(+);cell migration(+); PMID 31696465
- TRPS1 (transcriptional repressor GATA binding 1): Osteoarthritis, ceRNA(miR-126-5p), cell viability(+);cell migration(+);cell autophagy(-); PMID 34108052
- SMAD4 (SMAD family member 4): Cataract, epithelial to mesenchymal transition(+);cell proliferation(+); PMID 29749509

Negatively regulated targets (5):
- CASP1 (caspase 1): Cardiomyopathy, cell death(-); PMID 30355944
- miR-146a-3p: Pre-eclampsia, sponge, cell proliferation(-);cell migration(-);cell invasion(-); PMID 32854478
- miR-214-3p: Cardiomyopathy, cell death(-); PMID 30355944
- miR-24-3p: Osteogenic differentiation, sponge, cell proliferation(+);cell differentiation(+); PMID 34636202
- NLRP3 (NLR family pyrin domain containing 3): Kidney injury, ceRNA(miR-204-5p), cell proliferation(-);apoptosis process(+);inflammatory response(+); PMID 34858199
